internal N(7)-methylguanine-containing RNA reader activity
Homo sapiens, Gene Ontology annotations

A protein adaptor that recognizes and binds an RNA molecule modified by N(7)-methylguanine (m7G), a modification present at internal sites of mRNAs and some non-coding RNAs.

Identifier: GO:0160089
Parent terms: is a protein-RNA adaptor activity
Aspect: molecular function
Evidence codes: IDA direct assay

Genes annotated directly (1):
- QKI (QKI, KH domain containing RNA binding): enables, IDA (part of intracellular mRNA localization; part of mRNA transport; occurs in nucleus; directly positively regulates molecular condensate scaffold activity) PMID:37379838; IDA PMID:37379838
